Organism: Homo sapiens
Source: GenCC gene-disease validity submissions

Genes (1):
- MITF (melanocyte inducing transcription factor): moderate (autosomal dominant, Ambry Genetics); supportive (autosomal dominant, Orphanet) PMID:10851256; definitive (autosomal dominant, G2P) PMID:8589691 PMID:10851256

Disease: Tietz syndrome
Identifier: MONDO:0007077
